GO term: regulation of double-strand break repair via nonhomologous end joining
Species: Homo sapiens
Database: Gene Ontology annotations
Description: Any process that modulates the frequency, rate or extent of double-strand break repair via nonhomologous end joining.
Identifier: GO:2001032
Synonyms: regulation of NHEJ
Parent terms: is a regulation of double-strand break repair
Regulates: regulates double-strand break repair via nonhomologous end joining
Child terms with annotated genes: negative regulation of double-strand break repair via nonhomologous end joining (8); positive regulation of double-strand break repair via nonhomologous end joining (17)
Aspect: biological process
Evidence codes: IDA direct assay; IEA electronic annotation; IMP mutant phenotype

Genes annotated directly (4):
- SHLD1 (shieldin complex subunit 1): involved in, IEA
- POT1 (protection of telomeres 1): involved in, IDA PMID:29227966
- USP51 (ubiquitin specific peptidase 51): involved in, IMP PMID:27083998
- MRNIP (MRN complex interacting protein): involved in, IMP PMID:27568553

Shown not to apply (2):
- ACTR2 (actin related protein 2): involved in, IDA PMID:29925947
- WAS (WASP actin nucleation promoting factor): involved in, IDA PMID:29925947

Further genes annotated to more specific terms (23):
- AUNIP (aurora kinase A and ninein interacting protein)
- CYREN (cell cycle regulator of NHEJ)
- ERCC6 (ERCC excision repair 6, chromatin remodeling factor)
- FH (fumarate hydratase)
- HMGA2 (high mobility group AT-hook 2)
- HSF1 (heat shock transcription factor 1)
- KDM4D (lysine demethylase 4D)
- KMT5B (lysine methyltransferase 5B)
- KMT5C (lysine methyltransferase 5C)
- MAD2L2 (mitotic arrest deficient 2 like 2)
- MRE11 (MRE11 double strand break repair nuclease)
- NUDT16L1 (nudix hydrolase 16 like 1)
- PARP3 (poly(ADP-ribose) polymerase family member 3)
- PNKP (polynucleotide kinase 3'-phosphatase)
- PRKDC (protein kinase, DNA-activated, catalytic subunit)
- RIF1 (replication timing regulatory factor 1)
- SETMAR (SET and mariner transposase domain methyltransferase)
- SHLD2 (shieldin complex subunit 2)
- SHLD3 (shieldin complex subunit 3)
- SMCHD1 (structural maintenance of chromosomes flexible hinge domain containing 1)
- TFIP11 (tuftelin interacting protein 11)
- TOP2B (DNA topoisomerase II beta)
- WRAP53 (WD repeat containing antisense to TP53)
